Relations of Homo sapiens SELENOO in MSigDB transcription factor motif sets, through Pathway Commons

SELENOO has its expression controlled by RFX1; ZEB1.